Organism: Mus musculus
Source: DoRothEA, low-confidence levels D and E
Confidence scale: A (highest, curated) to E (lowest, predicted from motifs or co-expression)

Confidence E, positive mode of regulation (388):
Myh11, Or4c3, Or8j3c, Jam3, Scn3a, Rps6ka6, Tph2, Ppp4r3a, Cd320, Hif1an, Chn1, Or4k1, Kank1, Or8g21, Pde7a, Nek9, Ubr3, Aanat, Zmym5, Ccnl1, Or10ag55, Or6c3, Arxes1, Phf12, Zscan10,
Cdk19, Fn1, Cntn5, Moap1, Ackr4, Mettl24, Epb41, Dse, Pamr1, Atf7ip, Or8g18, Cdk7, Prox2, Commd6, Nr2c1, Ifna9, Mthfd2l, Arhgap32, Clpb, Dock7, Ttc39b, Lnpep, Cep70, Hmgcr, Nrxn1,
Samd9l, Plpp6, Marchf9, Bltp1, Serpinb9d, Agbl5, Gfm1, Gjc1, Map4k4, Myb, Hmga1b, Or8g27, D130043K22Rik, Sgcg, Dld, Lipi, Serpinb9h, Or8d2b, Akr7a5, Or8j3b, Slc1a3, Tcf4, Otx2, Nsd1, Tg,
Evi2b, Ifnab, Elf2, Evi2a, Dicer1, Sipa1l2, Gramd1b, Kctd3, Tmc3, Snx2, Sbds, Cntrl, Il22, Lcp1, Dhrs2, Dhx32, Arxes2, Tas2r139, Rs1, Sh3yl1, Gadl1, Itga4, Cdh23, Lpcat2, Ca1,
Csgalnact1, Vcl, Or8g17, Ostc, Or13ae2, Slc12a5, Dennd5b, Calb1, Pithd1, Myzap, Or13a1, Pjvk, Pclo, Ykt6, Ifna1, Map3k7, Fcer1a, Or8g20, Npc1, Rps19bp1, Pacrg, Cdh6, Zfr, Or4c10, Efcab6,
Tnrc6c, Prkg1, Zfand5, Ap2b1, Qpctl, Psmg4, Axdnd1, Tafa2, Ifna13, Heatr6, Csnk1a1, Cdh19, Tmprss15, Tbr1, Hoxc6, Lgals8, Rnf19a, Mitf, Kif2a, Afg1l, Intu, Efcab7, Tlx2, Ints3, Or8g32,
Slamf6, Slc71a2, Cep85l, Cplane1, Serpinb9e, Nme9, Immt, Prkacb, Nedd4l, Ifna15, Irag1, Ccl17, Cnih1, Fbxo9, Trappc11, Rbl2, Schip1, Nipsnap3b, Ifna5, Cep192, Iqschfp, Ncoa2, Zfp219, Sox17, Trmt9b,
Il15, Hmga1, Atp5f1a, Agr3, Ighmbp2, Qser1, Rims1, Ceacam10, Zfp532, Tbc1d5, Ncoa6, Dnah6, Fam135a, Rap1b, Mrs2, Dct, Setdb2, Hoxc4, Ifna6, Exosc9, Tlr2, Mrln, Ifna4, Itprid2, Cilk1,
Sugct, Ddx6, Ptcd3, Rapgef2, Unc5cl, Dazap2, Lrit3, Btbd3, Drgx, Or10ag54, Rit2, Cep135, Slc17a2, Wtap, Clvs2, Crem, Dtna, Hoxc5, Serpinb9c, Adam20, Bclaf3, Txnrd1, Btla, St18, Ipo5,
Atp11b, Tuba1c, Frmd6, Slc16a10, Adam39, Or8d2, Tpd52, Dmd, Tmprss11e, Hfe, Ucp1, Ifna14, Adgrv1, Rnf10, Ceacam2, Or10ag57, Kmt2e, Rbbp9, Or8g26, Nbeal1, Trmt11, Tgfbr3, Or8j3, Vangl2, Eomes,
Zfp541, Or8g30, Tank, Btbd8, Col14a1, Gulp1, Uvrag, Abhd3, Sec14l1, Stard3nl, Tyw1, Or10ag56, Etf1, Tm4sf4, Amelx, Dock9, Tenm4, Rnls, Ppie, Slc46a3, Smim8, Sars1, Atf3, Fgl1, Ctnnd1,
Vwa8, Pja1, Taf7l, Trim36, Gpc5, Or10ag2, Serpinb9g, Gpr151, Sec24d, Terb2, Septin6, Sgcd, Pmfbp1, Senp7, Ifna16, Dctn2, Meig1, Osbpl5, Ccdc198, Dab1, Rad51ap2, Pcmtd1, Myog, Zng1, Kctd4,
Alb, Ifna2, Dbh, Reck, Mesp2, Galnt13, Taf7l2, Tcf12, Parpbp, Olfml1, Jhy, Or8g34, Evi2, Setd2, Usp3, Palmd, Cux2, Pparg, Ifna11, Ifna12, Ugt2a1, Chst11, Or8g23, Dnaaf9, Cds1,
Mmrn1, Shox2, Alkbh8, Serpinb9f, Tktl2, Or8u8, Lrfn5, Smg6, Cyp20a1, Pbrm1, Cdk15, Ceacam1, Or8g28, Slamf7, Hdac7, Cenpe, Gmnc, Rftn1, Plxnc1, Mtrex, Sytl5, Drc3, Cables1, Sec31a, Abt1,
Serpinb9b, Trmu, Sco1, Mbd5, Scmh1, Enah, Serpinb9, Loxhd1, Foxc2, Vps13a, Zhx3, Lipc, Atxn2l, Frg2f1, Arhgap12, Or8g22, Ripor3, Ifna7, Malsu1, Adam25, Or8g19, Spata7, Sqor, Net1, Crhbp,
Vopp1, Il22b, C1qtnf9, Mtf2, Dzip1, Dnhd1, Art3, Spef2, Gpr68, Ston2, Clip4, Tnks, Cdca7l

Transcription factor: Phox2a (paired-like homeobox 2a)
